Organism: Homo sapiens
Source: DSigDB
Evidence: text mining of abstracts

Genes named with it (15):
- AIP (AHR interacting HSP90 co-chaperone): PMID 21875338, 20561917, 24527516, 23143280, 23383433
- AMBP (alpha-1-microglobulin/bikunin precursor): PMID 23557539, 24991629, 23002406, 22749057, 23623624, 23954065
- CYLD (CYLD lysine 63 deubiquitinase): PMID 20714681, 23997777, 23827147, 21612509, 21291844, 23966820
- EFEMP2 (EGF-like fibulin extracellular matrix protein 2): PMID 23102242, 22325122, 22341849, 20571954, 22554004, 22290979
- IMMP1L (inner mitochondrial membrane peptidase subunit 1): PMID 23278679, 23536409, 23541689, 23514607, 22418610, 24327942
- KRT5 (keratin 5): PMID 24250656, 24195651, 23563823, 23282489, 21811750
- KSR1 (kinase suppressor of ras 1): PMID 20462357, 20108161, 20668410, 22001303, 20562429, 23827147
- PGAP3 (post-GPI attachment to proteins phospholipase 3): PMID 24197438, 20370437, 22579564, 20200037, 22348803
- PLXNA3 (plexin A3): PMID 20364566, 22581767, 20176284, 21346900, 22766652
- REG3A (regenerating family member 3 alpha): PMID 19775845, 23536409, 22727768, 24320688, 21106177, 22230856
- REM1 (RRAD and GEM like GTPase 1): PMID 20065056, 23114760, 24622437, 21703769, 20696873, 22348803
- SERPINF2 (serpin family F member 2): PMID 22472298, 21183602, 22690752, 19758829, 22737424, 20455393
- SLC9A6 (solute carrier family 9 member A6): PMID 23265883, 23721721, 23526277, 20517823, 22446128, 20890813
- SUMF2 (sulfatase modifying factor 2): PMID 19996144, 23014719, 22744760, 24140790, 22336337, 21654106
- VIM (vimentin): PMID 23642765, 20045260, 22727768, 21670192, 21106177, 21635662

Compound: Imipenem monohydrate
